Disease: nail disease
Species: Rattus norvegicus
Database: Alliance of Genome Resources disease annotations
Description: An integumentary system disease that is located in nail.
Identifier: DOID:4123
Synonyms: nail diseases
Parent terms: is a integumentary system disease; is a skin disease
Child terms with annotated genes: pachyonychia congenita (6); T-cell immunodeficiency, congenital alopecia, and nail dystrophy (1); dermatopathia pigmentosa reticularis (1); pure hair and nail ectodermal dysplasia (2); photosensitive trichothiodystrophy 1 (1); chronic mucocutaneous candidiasis (8); Malformed Nails (12); Leukonychia Totalis (2); nail-patella syndrome (2)
Evidence codes: IEA electronic annotation

Associated genes (1):
- Foxn1 (forkhead box N1): implicated via orthology, IEA based on FOXN1 (Hsa)

Further genes annotated to more specific terms (33):
- Plcd1 (phospholipase C, delta 1)
- Cast (calpastatin)
- Il17ra (interleukin 17 receptor A)
- Tbc1d24 (TBC1 domain family, member 24)
- Krt16 (keratin 16)
- Traf3ip2 (Traf3 interacting protein 2)
- Tp63 (tumor protein p63)
- Atp6v1b2 (ATPase H+ transporting V1 subunit B2)
- Col7a1 (collagen type VII alpha 1 chain)
- Stat4 (signal transducer and activator of transcription 4)
- Lmx1b (LIM homeobox transcription factor 1 beta)
- Clec7a (C-type lectin domain containing 7A)
- LOC120093742 (keratin, type II cytoskeletal 6A-like)
- Krt14 (keratin 14)
- Krt6c (keratin 6c)
- Ldb1 (LIM domain binding 1)
- Krt17 (keratin 17)
- Fzd6 (frizzled class receptor 6)
- Krt85 (keratin 85)
- Il17rc (interleukin 17 receptor C)
- Hoxc13 (homeobox C13)
- Il17f (interleukin 17F)
- Stat1 (signal transducer and activator of transcription 1)
- LOC102553726 (keratin, type II cytoskeletal 6A-like)
- Ercc2 (ERCC excision repair 2, TFIIH core complex helicase subunit)
- Celsr1 (cadherin, EGF LAG seven-pass G-type receptor 1)
- Smarcad1 (SNF2 related chromatin remodeling ATPase with DExD box 1)
- Msx1 (msh homeobox 1)
- Pex1 (peroxisomal biogenesis factor 1)
- Krt6a (keratin 6A)
- Setbp1 (SET binding protein 1)
- Rspo4 (R-spondin 4)
- Mapk8 (mitogen-activated protein kinase 8)
